# B Cell Blood Human

Organism: Homo sapiens
Source: Enrichr library CellMarker 2024
Set type: marker genes of a cell type
Resource: http://bio-bigdata.hrbmu.edu.cn/CellMarker/

Genes (42):
- AICDA (activation induced cytidine deaminase)
- B2M (beta-2-microglobulin)
- BANK1 (B cell scaffold protein with ankyrin repeats 1)
- BCL6 (BCL6 transcription repressor)
- BLNK (B cell linker)
- CCR7 (C-C motif chemokine receptor 7)
- CD14 (CD14 molecule)
- CD19 (CD19 molecule)
- CD1C (CD1c molecule)
- CD22 (CD22 molecule)
- CD24 (CD24 molecule)
- CD27 (CD27 molecule)
- CD28 (CD28 molecule)
- CD38 (CD38 molecule)
- CD5 (CD5 molecule)
- CD52 (CD52 molecule)
- CD74 (CD74 molecule)
- CD79A (CD79a molecule)
- CD79B (CD79b molecule)
- CD86 (CD86 molecule)
- CD99 (CD99 molecule (Xg blood group))
- CDC20 (cell division cycle 20)
- CDK1 (cyclin dependent kinase 1)
- CXCR4 (C-X-C motif chemokine receptor 4)
- FCER2 (Fc epsilon receptor II)
- FCRLA (Fc receptor like A)
- HLA-DRA (major histocompatibility complex, class II, DR alpha)
- JCHAIN (joining chain of multimeric IgA and IgM)
- JUNB (JunB proto-oncogene, AP-1 transcription factor subunit)
- MKI67 (marker of proliferation Ki-67)
- MME (membrane metalloendopeptidase)
- MS4A1 (membrane spanning 4-domains A1)
- NCAM1 (neural cell adhesion molecule 1)
- NR4A1 (nuclear receptor subfamily 4 group A member 1)
- PAX5 (paired box 5)
- PMAIP1 (phorbol-12-myristate-13-acetate-induced protein 1)
- PTPRC (protein tyrosine phosphatase receptor type C)
- TCF4 (transcription factor 4)
- TCL1A (TCL1 family AKT coactivator A)
- TFRC (transferrin receptor)
- TNFSF13B (TNF superfamily member 13b)
- VPREB3 (V-set pre-B cell surrogate light chain 3)
